Organism: Mus musculus
Source: TransmiR v3, ChIP-seq

Level 1: binding at a predicted promoter (12):
mmu-mir-103-1, mmu-mir-106b, mmu-mir-1945, mmu-mir-1946b, mmu-mir-21a, mmu-mir-25, mmu-mir-3083b, mmu-mir-484, mmu-mir-5119, mmu-mir-5627, mmu-mir-6930, mmu-mir-93

Level 2: binding at a promoter supported by high-throughput data (41):
mmu-mir-15b, mmu-mir-16-2, mmu-mir-1958, mmu-mir-22, mmu-mir-3084-1, mmu-mir-3091, mmu-mir-3098, mmu-mir-324, mmu-mir-5100, mmu-mir-5122, mmu-mir-5123, mmu-mir-5125, mmu-mir-5621, mmu-mir-6407, mmu-mir-6418, mmu-mir-6541, mmu-mir-6905, mmu-mir-6910, mmu-mir-6912, mmu-mir-6913, mmu-mir-6946, mmu-mir-6967-2, mmu-mir-697, mmu-mir-7000, mmu-mir-7015,
mmu-mir-7026, mmu-mir-7027, mmu-mir-7036b, mmu-mir-7049, mmu-mir-7054, mmu-mir-7064, mmu-mir-7068, mmu-mir-7081, mmu-mir-7116, mmu-mir-7669, mmu-mir-7670, mmu-mir-7674, mmu-mir-7a-1, mmu-mir-8098, mmu-mir-8101, mmu-mir-8102

Transcription factor: Prdm13 (PR domain containing 13)
